Organism: Canis lupus familiaris
Source: Gene Ontology annotations
Aspect: biological process
Evidence codes: IEA electronic annotation

Genes annotated directly (1):
- ACOT7 (acyl-CoA thioesterase 7): involved in, IEA

GO term: long-chain fatty-acyl-CoA catabolic process
The chemical reactions and pathways resulting in the breakdown of long-chain fatty-acyl-CoAs, any derivative of coenzyme A in which the sulfhydryl group is in a thioester linkage with a long-chain fatty-acyl group. A long-chain fatty acid has an aliphatic tail containing 13 to 22 carbons.
Identifier: GO:0036116
Synonyms: long-chain fatty-acyl-CoA breakdown; long-chain fatty-acyl-CoA catabolism; long-chain fatty-acyl-CoA degradation
Parent terms: is a long-chain fatty-acyl-CoA metabolic process; is a fatty-acyl-CoA catabolic process
